Organism: Homo sapiens
Source: Enrichr library Virus-Host PPI P-HIPSTer 2020
Set type: human proteins that interact, or are predicted to interact, with a virus or viral protein
Resource: http://phipster.org/

Genes (13):
ATM, BRCA1, GRB2, NFKBIA, SRC, STAT1, STAT3, TAP2, TERF1, TERF2, TK1, UBC, VCP

Gene list: Human rhinovirus A47 2C
